Organism: Xenopus laevis
Source: Alliance of Genome Resources disease annotations
Evidence codes: IEA electronic annotation

Associated genes (2):
- pax3.L (paired box 3 L homeolog): implicated via orthology, IEA based on PAX3 (Hsa)
- pax3.S (paired box 3 S homeolog): implicated via orthology, IEA based on PAX3 (Hsa)

Disease: Waardenburg syndrome type 1
A Waardenburg syndrome characterized by autosomal dominant inheritance of congenital deafness; pigmentation anomalies of eyes, hair, and skin; and dystopia canthorum that has material basis in heterozygous mutation in the PAX3 gene on chromosome 2q36.
Identifier: DOID:0110948
Synonyms: Waardenburg's syndrome type 1; Waardenburg syndrome type I; Waardenburg syndrome with dystopia canthorum; WS1
Parent terms: is a Waardenburg syndrome
